somite 09 dermomyotome
Mus musculus, Alliance of Genome Resources curated wild-type expression

Identifier: EMAPA:16426
Parent terms: part of somite 09; part of trunk dermomyotome
Aspect: anatomical structure

Genes expressed here (2):
- Myf5 (myogenic factor 5): (TS15, immunohistochemistry) PMID:7929574
- Myog (myogenin): (TS15, immunohistochemistry) PMID:7929574
